regulation of mitotic cell cycle spindle assembly checkpoint
Saccharomyces cerevisiae S288C, Gene Ontology annotations

Any process that modulates the rate, frequency, or extent of the mitotic cell cycle spindle assembly checkpoint, a cell cycle checkpoint that delays the metaphase/anaphase transition of a mitotic nuclear division until the spindle is correctly assembled and chromosomes are attached to the spindle.

Identifier: GO:0090266
Parent terms: is a regulation of mitotic nuclear division; is a regulation of mitotic sister chromatid separation; is a regulation of mitotic metaphase/anaphase transition; is a regulation of mitotic sister chromatid segregation; is a regulation of mitotic spindle checkpoint
Regulates: regulates mitotic spindle assembly checkpoint signaling
Child terms with annotated genes: positive regulation of mitotic cell cycle spindle assembly checkpoint (5); negative regulation of mitotic spindle assembly checkpoint signaling (3)
Aspect: biological process
Evidence codes: IEA electronic annotation; IMP mutant phenotype

Genes annotated directly (3):
- CDC55 (protein phosphatase 2A regulatory subunit CDC55): involved in, IMP (occurs in nucleus; has input CDC20) PMID:23886942; IMP PMID:27191586
- IPL1 (aurora kinase): involved in, IMP PMID:16327780; IEA
- ISC1 (inositol phosphosphingolipid phospholipase): involved in, IMP PMID:32205408

Further genes annotated to more specific terms (7):
BIR1 CDH1 FIN1 MAD1 MND2 NBL1 SLI15
